regulation of Arp2/3 complex-mediated actin nucleation
Drosophila melanogaster, Gene Ontology annotations

Any process that modulates the frequency, rate or extent of actin nucleation mediated by the Arp2/3 complex and interacting proteins.

Identifier: GO:0034315
Parent terms: is a regulation of actin nucleation
Regulates: regulates Arp2/3 complex-mediated actin nucleation
Child terms with annotated genes: negative regulation of Arp2/3 complex-mediated actin nucleation (2); positive regulation of Arp2/3 complex-mediated actin nucleation (4)
Aspect: biological process
Evidence codes: IBA biological aspect of ancestor; IDA direct assay; NAS non-traceable author statement

Genes annotated directly (13):
- Abi (Abelson interacting protein): involved in, IDA PMID:24439376
- Arfip (Arfaptin): involved in, IBA
- CCDC53 (Coiled-coil domain containing 53): involved in, NAS PMID:20498093
- Cyfip (Cytoplasmic FMR1 interacting protein): involved in, IDA PMID:24439376
- FAM21 (Family with sequence similarity 21): involved in, NAS PMID:20498093
- Hem (HEM-protein): involved in, IDA PMID:24439376
- HSPC300 (Haematopoietic stem/progenitor cell protein 300): involved in, IDA PMID:24439376; IBA
- LRR (Leucine-rich repeat): involved in, IBA
- PICK1 (Protein interacting with C kinase 1): involved in, IBA
- SCAR (SCAR): involved in, IDA PMID:24439376
- Strump (Strumpellin): involved in, NAS PMID:20498093
- SWIP (Strumpellin and WASH-interacting protein): involved in, NAS PMID:20498093
- wash (washout): involved in, NAS PMID:20498093

Complexes and other annotated entities (2):
- WASH complex: involved in, NAS PMID:20498093
- WAVE regulatory complex: involved in, IDA PMID:24439376

Further genes annotated to more specific terms (5):
Cortactin, flr, GMF, Naus, nwk
